Phenotype: fin morphogenesis
Species: Danio rerio
Database: ZFIN single-gene phenotypes, by affected structure or process
Description: The process in which the anatomical structures of a fin are generated and organized.
Identifier: GO:0033334
Parent terms: is a appendage morphogenesis; part of fin development
Child terms with annotated genes: pectoral fin morphogenesis (19); pelvic fin morphogenesis (1); medial fin morphogenesis (13)
Aspect: biological process

Genes whose perturbation gives this phenotype (1):
- evx1 (even-skipped homeobox 1): (process quality) evx1<i232/i232> (AB) ZDB-PUB-110518-28; (process quality) evx1<i232/i232> (TL) ZDB-PUB-110518-28

Further genes annotated to more specific terms (32):
- akt2 (AKT serine/threonine kinase 2)
- aldh1a2 (aldehyde dehydrogenase 1 family, member A2)
- apc (APC regulator of WNT signaling pathway)
- bbs1 (Bardet-Biedl syndrome 1)
- bbs7 (Bardet-Biedl syndrome 7)
- camk2b2 (calcium/calmodulin dependent protein kinase II beta 2)
- col22a1 (collagen, type XXII, alpha 1)
- crbn (cereblon)
- cul4a (cullin 4A)
- fbn3 (fibrillin 3)
- fibinb (fin bud initiation factor b)
- fras1 (Fraser extracellular matrix complex subunit 1)
- frem1a (Fras1 related extracellular matrix 1a)
- frem2a (FRAS1 related extracellular matrix 2a)
- frem2b (FRAS1 related extracellular matrix 2b)
- furina (furin, paired basic amino acid cleaving enzyme a)
- grip2a (glutamate receptor interacting protein 2a)
- hand2 (heart and neural crest derivatives expressed 2)
- hmcn1 (hemicentin 1)
- itga3b (integrin subunit alpha 3b)
- lama5 (laminin subunit alpha 5)
- med14 (mediator complex subunit 14)
- mir27a (microRNA 27a)
- osr2 (odd-skipped related transciption factor 2)
- pdlim7 (PDZ and LIM domain 7)
- pi4kaa (phosphatidylinositol 4-kinase, catalytic, alpha a)
- rerea (arginine-glutamic acid dipeptide (RE) repeats a)
- rnf2 (ring finger protein 2)
- smoc1 (SPARC related modular calcium binding 1)
- tbx4 (T-box transcription factor 4)
- tbx5b (T-box transcription factor 5b)
- wnt2ba (wingless-type MMTV integration site family, member 2Ba)
